Gene list: abnormality of the testis
Species: Homo sapiens
Database: Harmonizome dataset GWASdb SNP-Phenotype Associations
Description: An anomaly of the testicle (the male gonad). (Human Phenotype Ontology, HP_0000035)
Link: http://jjwanglab.org/gwasdb/gwasdb2/gwasdb2/go_trait/HP:0000035
Set type: phenotype
Association: gene-phenotype associations by manual GWAS curation
Measurement: genetic association by data aggregation from genome-wide association and other genetic association studies

Genes (336):
KITLG, DMRT1, BAK1, CLPTM1L, ATF7IP, TERT, MAD1L1, LINC00336, ITPR3, RFWD3, CENPE, MCM3AP, PPM1E, HPGDS, UCK2, PITX1, SLC25A44, ITGA4, PRDM14, TEX14, NBAS, PDE3A, PCDH11X, IFNLR1, ADD2,
AKAP9, EYS, CACNA2D3, CDK14, PCDH9, LPP, RARS1, CALCR, MALRD1, LIPG, SLC51A, LILRB4, ARHGAP35, CLPB, DTNB, ZFAND4, CNTNAP2, PDE1A, SMAD6, AKAP13, ZC3HAV1, PTPRJ, TRAPPC9, APP, KLHL32,
CPS1, TRMT2A, IL7R, GALNT10, HSP90AA6P, PALS1, FRMD5, LOC339975, METTL2A, SPINT1, SUPT3H, GPR149, CHN2, BSG, DERA, AIG1, ARFGEF1, RYR2, SPMIP2, SHLD1, MAP2, GALNT1, EGFR, MAGI1, MDGA2,
SLC26A3, MCTP1, CADM1, PLK3, RNF144B, DNAH6, CASZ1, ITPR1, GARIN2, CDK8, UBASH3B, ABCC6, ERBB4, TPK1, ZNF385D, CHST11, CYP2C8, NRXN3, CHD9, ADAMTSL3, PXDNL, BMPR1B, ELMO1, ANKFN1, SMAD3,
MAP4K4, USH2A, SLC6A3, SUSD5, COL25A1, PRICKLE1, CDH13, NOL8, KIAA1671, CELSR1, USP45, CAPSL, PAX2, DSE, P3H2, SLX9, CSMD1, TOGARAM1, NRG3, GRIN2B, LHPP, KCNJ3, LPA, PTPRD, SDHAF3,
FGF12, ALPK3, DEUP1, RPS6KA2, AOX2P, VIT, RHD, CLCN6, ITGAM, KCNIP1, SECTM1, TMEM248, ZBTB7C, MYLK, ZNF652, SCFD2, CENPP, ZNF407, EIF2B3, KCNQ1, FMN2, ARMC8, SOX5, DCLK1, FRMD4A,
LINC00540, MEMO1, AGBL1, SPAG16, RBFOX1, ADGRA3, CLSTN2, EIF2S1, TAFA5, PELI2, CCSER1, CAMTA1, CACNA1C, CFAP43, NEGR1, EPHB2, DENND4B, PTPRS, PTPRK, PTCH2, COL13A1, FBLN1, SEZ6L, TFEC, EIF3E,
ASS1, SRD5A3, ESRRG, NGEF, C6orf89, LDB2, TMEM87A, TSPAN15, BRD1, HDAC4, PTPRM, TNIK, NMRAL2P, MICAL3, SLC8A1, TBC1D22A, MTUS2, AP1S3, CLASP2, ARHGEF3, KIF13B, LIMCH1, PRR16, MACROD1, GBA3,
DOP1A, MLPH, KIAA1217, OSBPL5, RERG, GATAD2B, MIS18BP1, ZFPM2, ECM2, RGS7, SLC39A1, PLPP3, LNX1, SCHIP1, CADM2, HS3ST4, LOC339862, ABCC11, SORCS1, SERPINB11, AKNAD1, UMODL1, PCDH15, GARIN1B, NAV2,
PRKCB, WDR72, PRKG1, DMPK, PLD5, ANKS1B, WHRN, MRPL47, ELOVL6, NTM, LAMA2, IQCJ, UBE2W, LUZP2, ASPA, SBF2, LOC728755, ATP6V1E1, ASTN2, KCNB1, TMEM132D, GLIS3, SMAD7, ST8SIA6, SEMA5A,
SLC24A3, TMEM183A, SPIDR, SCLT1, SEZ6, GALNT13, CDH4, MYO3B, GRM7, ERN2, LINC00687, FAT4, RANBP1, RAD21, TMEM165, MACROD2, NUP160, CCDC174, CNTN5, SRGAP1, LRP5L, ARHGAP15, KMO, MICOS10-NBL1, CLIC5,
NKAIN3, GALNTL6, CFAP61, FAM111B, RELN, KIF16B, PDZRN3, DAB1, ITGB2, SCUBE1, LYN, TRMT9B, DCAF4, SAMD3, FAM163A, THADA, CLOCK, SCN3A, SPTBN1, FGF6, CD38, CTIF, ABCC5, SGK1, ATXN1,
SGCD, ERC2, SNAP25, FRMD6, ENTREP2, PELP1, SLIT1, CFAP299, TOX, CSPP1, NXPH1, MAN2B2, SEMA3E, IRAK3, LINC01621, SLC9A9, PADI3, OSBPL1A, SNCA, PARD3B, LINC00578, PDCL2, CHD2, IKBIP, APAF1,
ABCA8, ZFYVE1, TGFBR3, SLC2A5, TCF3, CACHD1, CPM, NBEA, RBFOX3, BMP6, RGS5
